Phenotype: increased striatum size
Species: Mus musculus
Database: Mouse Genome Informatics, Mammalian Phenotype annotations of single-gene genotypes
Description: greater size of a large cluster of dopaminergic nerve cells, consisting of the caudate nucleus and the putamen, that controls movement, balance, and walking
Identifier: MP:0012467
Synonyms: increased striate body size
Parent terms: is a abnormal striatum morphology

Genes whose perturbation gives this phenotype (3):
- Casp6 (caspase 6): Casp6<tm1.2Xen>/Casp6<tm1.2Xen> PMID:22262731; Casp6<tm1.2Xen>/Casp6<+> PMID:22262731
- Ctnnb1 (catenin beta 1): Ctnnb1<Bfc>/Ctnnb1<+> PMID:24614104
- Trappc9 (trafficking protein particle complex 9): Trappc9<em1Xyli>/Trappc9<em1Xyli> PMID:33208359
